Disease: late onset Parkinson's disease
Species: Xenopus laevis
Database: Alliance of Genome Resources disease annotations
Description: A Parkinson's disease characterized by onset of motor symptoms typically after 60 years of age.
Identifier: DOID:0060892
Synonyms: late onset Parkinson disease; late onset Parkinson disease, hereditary; PD
Parent terms: is a Parkinson's disease
Child terms with annotated genes: Parkinson's disease 1 (2); Parkinson's disease 8 (1); Parkinson's disease 4 (2); Parkinson's disease 17 (2); Parkinson's disease 14 (2)
Evidence codes: IEA electronic annotation

Associated genes (16):
- adh1c.L (alcohol dehydrogenase 1C (class I), gamma polypeptide L homeolog): implicated via orthology, IEA based on ADH1C (Hsa)
- adh1c.S (alcohol dehydrogenase 1C (class I), gamma polypeptide S homeolog): implicated via orthology, IEA based on ADH1C (Hsa)
- atxn2.L (ataxin 2 L homeolog): implicated via orthology, IEA based on ATXN2 (Hsa)
- atxn2.S (ataxin 2 S homeolog): implicated via orthology, IEA based on ATXN2 (Hsa)
- atxn3.L (ataxin 3 L homeolog): implicated via orthology, IEA based on ATXN3 (Hsa)
- atxn3.S (ataxin 3 S homeolog): implicated via orthology, IEA based on ATXN3 (Hsa)
- eif4g1.L (eukaryotic translation initiation factor 4 gamma, 1 L homeolog): implicated via orthology, IEA based on EIF4G1 (Hsa)
- eif4g1.S (eukaryotic translation initiation factor 4 gamma, 1 S homeolog): implicated via orthology, IEA based on EIF4G1 (Hsa)
- gstp1.L (glutathione S-transferase pi 1 L homeolog): implicated via orthology, IEA based on GSTP1 (Hsa)
- mapt.L (microtubule associated protein tau L homeolog): implicated via orthology, IEA based on MAPT (Hsa)
- mapt.S (microtubule associated protein tau S homeolog): implicated via orthology, IEA based on MAPT (Hsa)
- psap.L (prosaposin (variant Gaucher disease and variant metachromatic leukodystrophy) L homeolog): implicated via orthology, IEA based on PSAP (Hsa)
- psap.S (prosaposin (variant Gaucher disease and variant metachromatic leukodystrophy) S homeolog): implicated via orthology, IEA based on PSAP (Hsa)
- tbp.L (TATA-box binding protein L homeolog): implicated via orthology, IEA based on TBP (Hsa)
- tbp.S (TATA-box binding protein S homeolog): implicated via orthology, IEA based on TBP (Hsa)
- uqcrc1.L (ubiquinol-cytochrome c reductase core protein 1 L homeolog): implicated via orthology, IEA based on UQCRC1 (Hsa)

Further genes annotated to more specific terms (7):
lrrk2.L, snca.S, vps35.L, pla2g6.L, pla2g6.S, vps35.S, snca.L
